Phenotype: haploinsufficient (part 4 of 12)
Species: Saccharomyces cerevisiae S288C
Database: Saccharomyces Genome Database phenotype annotations
Description: The heterozygous diploid displays a decreased growth rate relative to a diploid that is homozygous wild type at that locus.
Identifier: APO:0000152
Parent terms: is a fitness
Child terms with annotated genes: haploinsufficient (NVP-BHS345) (21)
Aspect: observable

Genes whose perturbation gives this phenotype, continued:
- ECM9: null, heterozygous diploid, competitive growth, turbidostat growth in FPM medium, Relative growth score: -0.0037 PMID:22244311; null, heterozygous diploid, systematic mutation set PMID:29768403
- ALO1: null, heterozygous diploid, competitive growth, turbidostat growth in FPM medium, Relative growth score: -0.0056 PMID:22244311
- VFA1: null, heterozygous diploid, competitive growth, turbidostat growth in FPM medium, Relative growth score: -0.0056 PMID:22244311
- PGA2: null, heterozygous diploid, systematic mutation set PMID:29768403
- MRP21: null, heterozygous diploid, competitive growth, turbidostat growth in FPM medium, Relative growth score: -0.0048 PMID:22244311
- NGR1: null, heterozygous diploid, competitive growth, conditions that mimic Phase II of a batch fermentation (equi PMID:24040173
- NCE101: null, heterozygous diploid, competitive growth, turbidostat growth in FPM medium, Relative growth score: -0.0052 PMID:22244311
- PEX13: null, heterozygous diploid, competitive growth, turbidostat growth in FPM medium, Relative growth score: -0.0023 PMID:22244311
- FAL1 (ATP-dependent RNA helicase FAL1): null, heterozygous diploid, competitive growth, turbidostat growth in FPM medium, Relative growth score: -0.0041 PMID:22244311; null, heterozygous diploid, competitive growth, conditions that mimic Phase I of a batch fermentation (equiv PMID:24040173; null, heterozygous diploid, systematic mutation set PMID:29768403
- STE7: null, heterozygous diploid, competitive growth, turbidostat growth in FPM medium, Relative growth score: -0.0034 PMID:22244311
- YCR102C: null, heterozygous diploid, competitive growth, turbidostat growth in FPM medium, Relative growth score: -0.0076 PMID:22244311
- TRM1: null, heterozygous diploid, competitive growth, turbidostat growth in FPM medium, Relative growth score: -0.0025 PMID:22244311
- BPT1: null, heterozygous diploid, competitive growth, turbidostat growth in FPM medium, Relative growth score: -0.0042 PMID:22244311
- MNN10: null, heterozygous diploid, competitive growth, turbidostat growth in FPM medium, Relative growth score: -0.0071 PMID:22244311
- MRP13: null, heterozygous diploid, competitive growth, turbidostat growth in FPM medium, Relative growth score: -0.0033 PMID:22244311
- NDJ1: null, heterozygous diploid, competitive growth, turbidostat growth in FPM medium, Relative growth score: -0.0046 PMID:22244311
- IRA1: null, heterozygous diploid, competitive growth, turbidostat growth in FPM medium, Relative growth score: -0.0082 PMID:22244311
- TUB1: null, heterozygous diploid, competitive growth PMID:15716499; null, heterozygous diploid, competitive growth, turbidostat growth in FPM medium, Relative growth score: -0.0267 PMID:22244311; null, heterozygous diploid, systematic mutation set PMID:29768403
- MEK1: null, heterozygous diploid, competitive growth, turbidostat growth in FPM medium, Relative growth score: -0.0037 PMID:22244311
- NUP57: null, heterozygous diploid, systematic mutation set PMID:29768403
- PRM6: null, heterozygous diploid, competitive growth, turbidostat growth in FPM medium, Relative growth score: -0.0036 PMID:22244311
- MMT2: null, heterozygous diploid, competitive growth, turbidostat growth in FPM medium, Relative growth score: -0.0031 PMID:22244311
- MCM5: null, heterozygous diploid, systematic mutation set PMID:29768403
- PSH1: null, heterozygous diploid, competitive growth, conditions that mimic Phase II of a batch fermentation (equi PMID:24040173
- HOS4: null, heterozygous diploid, competitive growth, turbidostat growth in FPM medium, Relative growth score: -0.0021 PMID:22244311
- AIM7: null, heterozygous diploid, competitive growth, turbidostat growth in FPM medium, Relative growth score: -0.0017 PMID:22244311
- MAS2: null, heterozygous diploid, competitive growth, turbidostat growth in FPM medium, Relative growth score: -0.0258 PMID:22244311; null, heterozygous diploid, systematic mutation set PMID:29768403
- ILS1: null, heterozygous diploid, systematic mutation set PMID:29768403
- CWC21 (U2-type spliceosomal complex subunit CWC21): null, heterozygous diploid, competitive growth, turbidostat growth in FPM medium, Relative growth score: -0.0039 PMID:22244311
- CMP2: null, heterozygous diploid, competitive growth, turbidostat growth in FPM medium, Relative growth score: -0.0046 PMID:22244311
- UAF30: null, heterozygous diploid, competitive growth, conditions that mimic Phase II of a batch fermentation (equi PMID:24040173
- SFK1: null, heterozygous diploid, competitive growth, turbidostat growth in FPM medium, Relative growth score: -0.0042 PMID:22244311
- RPL22B: null, heterozygous diploid, competitive growth, turbidostat growth in FPM medium, Relative growth score: -0.0043 PMID:22244311
- NCA2 (Nca2p): null, heterozygous diploid, competitive growth, conditions that mimic Phase I of a batch fermentation (equiv PMID:24040173
- GPI11 (mannose-ethanolamine phosphotransferase GPI11): null, heterozygous diploid, competitive growth, turbidostat growth in FPM medium, Relative growth score: -0.0052 PMID:22244311
- YPL136W: null, heterozygous diploid, competitive growth, turbidostat growth in FPM medium, Relative growth score: -0.0045 PMID:22244311
- NHP6B: null, heterozygous diploid, competitive growth, turbidostat growth in FPM medium, Relative growth score: -0.0029 PMID:22244311
- HAB1 (Hab1p): null, heterozygous diploid, competitive growth, turbidostat growth in FPM medium, Relative growth score: -0.0116 PMID:22244311
- UFD4: null, heterozygous diploid, competitive growth, turbidostat growth in FPM medium, Relative growth score: -0.0034 PMID:22244311
- YLF2: null, heterozygous diploid, competitive growth, turbidostat growth in FPM medium, Relative growth score: -0.0046 PMID:22244311
- YPL185W: null, heterozygous diploid, competitive growth, turbidostat growth in FPM medium, Relative growth score: -0.0029 PMID:22244311; null, heterozygous diploid, competitive growth, conditions that mimic Phase II of a batch fermentation (equi PMID:24040173
- RPL8B (60S ribosomal protein eL8 RPL8B): null, heterozygous diploid, competitive growth, turbidostat growth in FPM medium, Relative growth score: -0.0019 PMID:22244311
- RPL17A: null, heterozygous diploid, competitive growth PMID:15716499; null, heterozygous diploid, systematic mutation set PMID:29768403
- POG1: null, heterozygous diploid, competitive growth, turbidostat growth in FPM medium, Relative growth score: -0.0045 PMID:22244311
- APL5: null, heterozygous diploid, competitive growth, turbidostat growth in FPM medium, Relative growth score: -0.007 PMID:22244311
- HXT8: null, heterozygous diploid, competitive growth, turbidostat growth in FPM medium, Relative growth score: -0.003 PMID:22244311
- CSS3: null, heterozygous diploid, competitive growth, turbidostat growth in FPM medium, Relative growth score: -0.0104 PMID:22244311
- PRP2: null, heterozygous diploid, competitive growth, turbidostat growth in FPM medium, Relative growth score: -0.0027 PMID:22244311; null, heterozygous diploid, systematic mutation set PMID:29768403
- MPC1: null, heterozygous diploid, competitive growth, turbidostat growth in FPM medium, Relative growth score: -0.0059 PMID:22244311
- CAX4 (dolichyldiphosphatase): null, heterozygous diploid, competitive growth, turbidostat growth in FPM medium, Relative growth score: -0.0044 PMID:22244311
- NQM1: null, heterozygous diploid, competitive growth, turbidostat growth in FPM medium, Relative growth score: -0.0059 PMID:22244311
- AYT1 (acetyltransferase): null, heterozygous diploid, competitive growth, turbidostat growth in FPM medium, Relative growth score: -0.0045 PMID:22244311
- FEN2: null, heterozygous diploid, competitive growth, turbidostat growth in FPM medium, Relative growth score: -0.0157 PMID:22244311; null, heterozygous diploid, competitive growth, conditions that mimic Phase II of a batch fermentation (equi PMID:24040173
- IZH2: null, heterozygous diploid, competitive growth, turbidostat growth in FPM medium, Relative growth score: -0.0332 PMID:22244311
- MTR4: null, heterozygous diploid, competitive growth, turbidostat growth in FPM medium, Relative growth score: -0.0314 PMID:22244311; null, heterozygous diploid, systematic mutation set PMID:29768403
- NOP9 (RNA-binding RNA processing protein NOP9): null, heterozygous diploid, systematic mutation set PMID:29768403
- NDC1: null, heterozygous diploid, competitive growth PMID:15716499; null, heterozygous diploid, systematic mutation set PMID:29768403
- YPT1: null, heterozygous diploid, competitive growth, turbidostat growth in FPM medium, Relative growth score: -0.0131 PMID:22244311
- NPL6: null, heterozygous diploid, competitive growth PMID:15716499; null, heterozygous diploid, competitive growth, turbidostat growth in FPM medium, Relative growth score: -0.0174 PMID:22244311
- RPS2: null, heterozygous diploid, competitive growth PMID:15716499; null, heterozygous diploid, competitive growth, turbidostat growth in FPM medium, Relative growth score: -0.0056 PMID:22244311
- YCR025C: null, heterozygous diploid, competitive growth, turbidostat growth in FPM medium, Relative growth score: -0.0143 PMID:22244311; null, heterozygous diploid, competitive growth, conditions that mimic Phase II of a batch fermentation (equi PMID:24040173
- YEL1: null, heterozygous diploid, competitive growth, turbidostat growth in FPM medium, Relative growth score: -0.0028 PMID:22244311
- ORC6: null, heterozygous diploid, systematic mutation set PMID:29768403
- ATP14 (F1F0 ATP synthase subunit h): null, heterozygous diploid, competitive growth, turbidostat growth in FPM medium, Relative growth score: -0.0091 PMID:22244311
- CET1: null, heterozygous diploid, systematic mutation set PMID:29768403
- SPT21: null, heterozygous diploid, competitive growth, turbidostat growth in FPM medium, Relative growth score: -0.0021 PMID:22244311
- TOR2 (phosphatidylinositol kinase-related protein kinase TOR2): null, heterozygous diploid, competitive growth, turbidostat growth in FPM medium, Relative growth score: -0.0032 PMID:22244311
- RTT107: null, heterozygous diploid, competitive growth, conditions that mimic Phase II of a batch fermentation (equi PMID:24040173
- YGL102C: null, heterozygous diploid, competitive growth, turbidostat growth in FPM medium, Relative growth score: -0.0053 PMID:22244311
- TOM22: null, heterozygous diploid, systematic mutation set PMID:29768403
- YJR037W: null, heterozygous diploid, competitive growth, turbidostat growth in FPM medium, Relative growth score: -0.0045 PMID:22244311
- SVP26 (Svp26p): null, heterozygous diploid, competitive growth, conditions that mimic Phase I of a batch fermentation (equiv PMID:24040173
- YOR309C: null, heterozygous diploid, competitive growth, conditions that mimic Phase I of a batch fermentation (equiv PMID:24040173
- PDS1: null, heterozygous diploid, competitive growth, turbidostat growth in FPM medium, Relative growth score: -0.0029 PMID:22244311; null, heterozygous diploid, systematic mutation set PMID:29768403
- MRPL49: null, heterozygous diploid, competitive growth, turbidostat growth in FPM medium, Relative growth score: -0.006 PMID:22244311
- CSR2: null, heterozygous diploid, competitive growth, turbidostat growth in FPM medium, Relative growth score: -0.0054 PMID:22244311; null, heterozygous diploid, competitive growth, conditions that mimic Phase I of a batch fermentation (equiv PMID:24040173
- SES1: null, heterozygous diploid, systematic mutation set PMID:29768403
- GRE2: null, heterozygous diploid, competitive growth, turbidostat growth in FPM medium, Relative growth score: -0.0021 PMID:22244311
- LPP1 (phosphatidate phosphatase LPP1): null, heterozygous diploid, competitive growth, turbidostat growth in FPM medium, Relative growth score: -0.0041 PMID:22244311
- MAD3: null, heterozygous diploid, competitive growth, turbidostat growth in FPM medium, Relative growth score: -0.0052 PMID:22244311
- TIM18: null, heterozygous diploid, competitive growth, turbidostat growth in FPM medium, Relative growth score: -0.0027 PMID:22244311
- YAL034C-B: null, heterozygous diploid, systematic mutation set PMID:29768403
- TKL1: null, heterozygous diploid, competitive growth, turbidostat growth in FPM medium, Relative growth score: -0.0049 PMID:22244311
- YKR033C: null, heterozygous diploid, competitive growth, turbidostat growth in FPM medium, Relative growth score: -0.0033 PMID:22244311
- NGL3: null, heterozygous diploid, competitive growth, turbidostat growth in FPM medium, Relative growth score: -0.0033 PMID:22244311
- UBA3: null, heterozygous diploid, competitive growth, turbidostat growth in FPM medium, Relative growth score: -0.0042 PMID:22244311
- CWC22 (U2-type spliceosomal complex subunit CWC22): null, heterozygous diploid, systematic mutation set PMID:29768403
- YOL050C: null, heterozygous diploid, competitive growth, turbidostat growth in FPM medium, Relative growth score: -0.0066 PMID:22244311
- ALG8: null, heterozygous diploid, competitive growth, turbidostat growth in FPM medium, Relative growth score: -0.0033 PMID:22244311; null, heterozygous diploid, competitive growth, conditions that mimic Phase II of a batch fermentation (equi PMID:24040173
- PTC6 (type 2C protein phosphatase PTC6): null, heterozygous diploid, competitive growth, turbidostat growth in FPM medium, Relative growth score: -0.0131 PMID:22244311
- SEC14: null, heterozygous diploid, competitive growth, turbidostat growth in FPM medium, Relative growth score: -0.0062 PMID:22244311; null, heterozygous diploid, systematic mutation set PMID:29768403
- FET5: null, heterozygous diploid, competitive growth, turbidostat growth in FPM medium, Relative growth score: -0.0043 PMID:22244311
- TPA1: null, heterozygous diploid, competitive growth, turbidostat growth in FPM medium, Relative growth score: -0.006 PMID:22244311
- UBC7: null, heterozygous diploid, competitive growth, turbidostat growth in FPM medium, Relative growth score: -0.0089 PMID:22244311
- SOF1: null, heterozygous diploid, systematic mutation set PMID:29768403
- NET1: null, heterozygous diploid, competitive growth, turbidostat growth in FPM medium, Relative growth score: -0.0063 PMID:22244311; null, heterozygous diploid, systematic mutation set PMID:29768403
- RPC17: null, heterozygous diploid, systematic mutation set PMID:29768403
- LTV1 (ribosome biogenesis protein LTV1): null, heterozygous diploid, competitive growth, turbidostat growth in FPM medium, Relative growth score: -0.0036 PMID:22244311
- SPT6: null, heterozygous diploid, competitive growth, turbidostat growth in FPM medium, Relative growth score: -0.0039 PMID:22244311
- SFP1 (zinc-coordinating transcription factor SFP1): null, heterozygous diploid, competitive growth PMID:15716499
- ULS1: null, heterozygous diploid, competitive growth, turbidostat growth in FPM medium, Relative growth score: -0.0058 PMID:22244311
- MSH1: null, heterozygous diploid, competitive growth, turbidostat growth in FPM medium, Relative growth score: -0.004 PMID:22244311
- ERV14: null, heterozygous diploid, competitive growth, turbidostat growth in FPM medium, Relative growth score: -0.0061 PMID:22244311
- YPR196W: null, heterozygous diploid, competitive growth, turbidostat growth in FPM medium, Relative growth score: -0.0033 PMID:22244311
- TRM732: null, heterozygous diploid, competitive growth, conditions that mimic Phase II of a batch fermentation (equi PMID:24040173
- YBR190W: null, heterozygous diploid, competitive growth, turbidostat growth in FPM medium, Relative growth score: -0.0199 PMID:22244311; null, heterozygous diploid, systematic mutation set PMID:29768403
- EMI2: null, heterozygous diploid, competitive growth, turbidostat growth in FPM medium, Relative growth score: -0.0128 PMID:22244311
- OSM1: null, heterozygous diploid, competitive growth, turbidostat growth in FPM medium, Relative growth score: -0.006 PMID:22244311
- CDC43: null, heterozygous diploid, systematic mutation set PMID:29768403
- SEC59: null, heterozygous diploid, competitive growth, conditions that mimic Phase II of a batch fermentation (equi PMID:24040173
- CPR8: null, heterozygous diploid, competitive growth, turbidostat growth in FPM medium, Relative growth score: -0.0035 PMID:22244311
- PAU13: null, heterozygous diploid, competitive growth, turbidostat growth in FPM medium, Relative growth score: -0.0052 PMID:22244311
- DHH1: null, heterozygous diploid, competitive growth, turbidostat growth in FPM medium, Relative growth score: -0.0031 PMID:22244311
- HIR1: null, heterozygous diploid, competitive growth, turbidostat growth in FPM medium, Relative growth score: -0.0046 PMID:22244311
- PSP1: null, heterozygous diploid, competitive growth, turbidostat growth in FPM medium, Relative growth score: -0.0041 PMID:22244311
- YKR041W (uncharacterized protein): null, heterozygous diploid, competitive growth, turbidostat growth in FPM medium, Relative growth score: -0.0048 PMID:22244311
- MRPL23: null, heterozygous diploid, competitive growth, turbidostat growth in FPM medium, Relative growth score: -0.0042 PMID:22244311
- PMA1 (H(+)-exporting P2-type ATPase PMA1): null, heterozygous diploid, competitive growth, turbidostat growth in FPM medium, Relative growth score: -0.0086 PMID:22244311; null, heterozygous diploid, competitive growth, conditions that mimic Phase I of a batch fermentation (equiv PMID:24040173; null, heterozygous diploid, systematic mutation set PMID:29768403
- YJR084W: null, heterozygous diploid, competitive growth, turbidostat growth in FPM medium, Relative growth score: -0.004 PMID:22244311
- CRZ1: null, heterozygous diploid, competitive growth, turbidostat growth in FPM medium, Relative growth score: -0.0041 PMID:22244311
- RIT1: null, heterozygous diploid, competitive growth, turbidostat growth in FPM medium, Relative growth score: -0.0042 PMID:22244311
- SBE22: null, heterozygous diploid, competitive growth, turbidostat growth in FPM medium, Relative growth score: -0.0153 PMID:22244311
- YBL070C: null, heterozygous diploid, competitive growth, turbidostat growth in FPM medium, Relative growth score: -0.003 PMID:22244311
- YKL111C: null, heterozygous diploid, systematic mutation set PMID:29768403
- VPR1: null, heterozygous diploid, competitive growth, turbidostat growth in FPM medium, Relative growth score: -0.0023 PMID:22244311
- CDC60: null, heterozygous diploid, competitive growth, turbidostat growth in FPM medium, Relative growth score: -0.005 PMID:22244311
- PAF1: null, heterozygous diploid, competitive growth PMID:15716499; null, heterozygous diploid, competitive growth, turbidostat growth in FPM medium, Relative growth score: -0.0182 PMID:22244311
- SMM1: null, heterozygous diploid, competitive growth, turbidostat growth in FPM medium, Relative growth score: -0.0043 PMID:22244311
- PSE1: null, heterozygous diploid, competitive growth, turbidostat growth in FPM medium, Relative growth score: -0.0037 PMID:22244311
- ADD37: null, heterozygous diploid, competitive growth, turbidostat growth in FPM medium, Relative growth score: -0.0044 PMID:22244311
- POC4: null, heterozygous diploid, competitive growth, turbidostat growth in FPM medium, Relative growth score: -0.0037 PMID:22244311; null, heterozygous diploid, competitive growth, conditions that mimic Phase II of a batch fermentation (equi PMID:24040173
- PEX3: null, heterozygous diploid, competitive growth, conditions that mimic Phase I of a batch fermentation (equiv PMID:24040173
- MCD1: null, heterozygous diploid, systematic mutation set PMID:29768403
- SFL1: null, heterozygous diploid, competitive growth, turbidostat growth in FPM medium, Relative growth score: -0.0141 PMID:22244311
- DSS1: null, heterozygous diploid, competitive growth, turbidostat growth in FPM medium, Relative growth score: -0.0046 PMID:22244311
- STE3: null, heterozygous diploid, competitive growth, turbidostat growth in FPM medium, Relative growth score: -0.0055 PMID:22244311
- RSA3: null, heterozygous diploid, competitive growth, turbidostat growth in FPM medium, Relative growth score: -0.0029 PMID:22244311
- YNL089C: null, heterozygous diploid, competitive growth, turbidostat growth in FPM medium, Relative growth score: -0.003 PMID:22244311
- BUL2 (ubiquitin-ubiquitin ligase BUL2): null, heterozygous diploid, competitive growth, conditions that mimic Phase I of a batch fermentation (equiv PMID:24040173
- SNU13: null, heterozygous diploid, systematic mutation set PMID:29768403
- UTP10: null, heterozygous diploid, systematic mutation set PMID:29768403
- YPL264C: null, heterozygous diploid, competitive growth, turbidostat growth in FPM medium, Relative growth score: -0.0054 PMID:22244311
- NTG2: null, heterozygous diploid, competitive growth, turbidostat growth in FPM medium, Relative growth score: -0.0046 PMID:22244311
- PHO89: null, heterozygous diploid, competitive growth, turbidostat growth in FPM medium, Relative growth score: -0.0167 PMID:22244311
- OYE3: null, heterozygous diploid, competitive growth, turbidostat growth in FPM medium, Relative growth score: -0.003 PMID:22244311
- RSA4: null, heterozygous diploid, systematic mutation set PMID:29768403
- CBT1: null, heterozygous diploid, competitive growth, turbidostat growth in FPM medium, Relative growth score: -0.003 PMID:22244311
- SAR1: null, heterozygous diploid, competitive growth, conditions that mimic Phase II of a batch fermentation (equi PMID:24040173
- DPM1 (dolichyl-phosphate beta-D-mannosyltransferase): null, heterozygous diploid, systematic mutation set PMID:29768403
- UTP11: null, heterozygous diploid, systematic mutation set PMID:29768403
- YAP5: null, heterozygous diploid, competitive growth, turbidostat growth in FPM medium, Relative growth score: -0.002 PMID:22244311
- HOS2 (histone deacetylase HOS2): null, heterozygous diploid, competitive growth, turbidostat growth in FPM medium, Relative growth score: -0.0033 PMID:22244311
- UBC8: null, heterozygous diploid, competitive growth, turbidostat growth in FPM medium, Relative growth score: -0.0069 PMID:22244311
- GPA1: null, heterozygous diploid, competitive growth, turbidostat growth in FPM medium, Relative growth score: -0.0064 PMID:22244311
- SYT1: null, heterozygous diploid, competitive growth, conditions that mimic Phase I of a batch fermentation (equiv PMID:24040173
- RRT6: null, heterozygous diploid, competitive growth, turbidostat growth in FPM medium, Relative growth score: -0.0045 PMID:22244311
- KAR2: null, heterozygous diploid, systematic mutation set PMID:29768403
- GDT1: null, heterozygous diploid, competitive growth, turbidostat growth in FPM medium, Relative growth score: -0.0095 PMID:22244311
- CNA1 (calcineurin catalytic subunit A): null, heterozygous diploid, competitive growth, turbidostat growth in FPM medium, Relative growth score: -0.0026 PMID:22244311
- HOP1: null, heterozygous diploid, competitive growth, turbidostat growth in FPM medium, Relative growth score: -0.0027 PMID:22244311
- BEM1: null, heterozygous diploid, competitive growth, turbidostat growth in FPM medium, Relative growth score: -0.0031 PMID:22244311
- BET1: null, heterozygous diploid, systematic mutation set PMID:29768403
- URE2: null, heterozygous diploid, competitive growth, turbidostat growth in FPM medium, Relative growth score: -0.0081 PMID:22244311
- DAL2: null, heterozygous diploid, competitive growth, turbidostat growth in FPM medium, Relative growth score: -0.0029 PMID:22244311
- YDL034W: null, heterozygous diploid, competitive growth, turbidostat growth in FPM medium, Relative growth score: -0.0244 PMID:22244311
- ARF3: null, heterozygous diploid, competitive growth, turbidostat growth in FPM medium, Relative growth score: -0.0035 PMID:22244311
- GEP3: null, heterozygous diploid, competitive growth, turbidostat growth in FPM medium, Relative growth score: -0.0029 PMID:22244311
- RPL12B: null, heterozygous diploid, competitive growth PMID:15716499
- RFA3: null, heterozygous diploid, competitive growth, turbidostat growth in FPM medium, Relative growth score: -0.0034 PMID:22244311; null, heterozygous diploid, systematic mutation set PMID:29768403
- PRP3: null, heterozygous diploid, systematic mutation set PMID:29768403
- AMA1: null, heterozygous diploid, competitive growth, turbidostat growth in FPM medium, Relative growth score: -0.0031 PMID:22244311
- MLH3: null, heterozygous diploid, competitive growth, turbidostat growth in FPM medium, Relative growth score: -0.0052 PMID:22244311
- CDC20: null, heterozygous diploid, competitive growth, turbidostat growth in FPM medium, Relative growth score: -0.0084 PMID:22244311; null, heterozygous diploid, systematic mutation set PMID:29768403
- MRX15: null, heterozygous diploid, competitive growth, turbidostat growth in FPM medium, Relative growth score: -0.0042 PMID:22244311
- ARP8: null, heterozygous diploid, competitive growth, turbidostat growth in FPM medium, Relative growth score: -0.01 PMID:22244311
- VID22: null, heterozygous diploid, competitive growth, turbidostat growth in FPM medium, Relative growth score: -0.0216 PMID:22244311
- RRP4: null, heterozygous diploid, competitive growth PMID:15716499; null, heterozygous diploid, competitive growth, turbidostat growth in FPM medium, Relative growth score: -0.0108 PMID:22244311; null, heterozygous diploid, systematic mutation set PMID:29768403
- ATF1: null, heterozygous diploid, competitive growth, turbidostat growth in FPM medium, Relative growth score: -0.0046 PMID:22244311
- YPR084W: null, heterozygous diploid, competitive growth, turbidostat growth in FPM medium, Relative growth score: -0.0029 PMID:22244311
- PEX9: null, heterozygous diploid, competitive growth, turbidostat growth in FPM medium, Relative growth score: -0.005 PMID:22244311
- MOB2: null, heterozygous diploid, systematic mutation set PMID:29768403
- RBD2: null, heterozygous diploid, competitive growth, conditions that mimic Phase I of a batch fermentation (equiv PMID:24040173; null, heterozygous diploid, competitive growth, conditions that mimic Phase II of a batch fermentation (equi PMID:24040173
- UIP5: null, heterozygous diploid, competitive growth, turbidostat growth in FPM medium, Relative growth score: -0.005 PMID:22244311
- INO80: null, heterozygous diploid, competitive growth, turbidostat growth in FPM medium, Relative growth score: -0.007 PMID:22244311
- YML122C: null, heterozygous diploid, competitive growth, turbidostat growth in FPM medium, Relative growth score: -0.008 PMID:22244311
- VPS4: null, heterozygous diploid, competitive growth, turbidostat growth in FPM medium, Relative growth score: -0.007 PMID:22244311
- CGR1: null, heterozygous diploid, competitive growth, turbidostat growth in FPM medium, Relative growth score: -0.0027 PMID:22244311
- YLL056C: null, heterozygous diploid, competitive growth, turbidostat growth in FPM medium, Relative growth score: -0.0063 PMID:22244311
- BIO3: null, heterozygous diploid, competitive growth, turbidostat growth in FPM medium, Relative growth score: -0.0036 PMID:22244311
- SOK2: null, heterozygous diploid, competitive growth, turbidostat growth in FPM medium, Relative growth score: -0.0074 PMID:22244311
- ARR1: null, heterozygous diploid, competitive growth, turbidostat growth in FPM medium, Relative growth score: -0.0067 PMID:22244311
- DUR12: null, heterozygous diploid, competitive growth, turbidostat growth in FPM medium, Relative growth score: -0.0065 PMID:22244311
- PFS2: null, heterozygous diploid, systematic mutation set PMID:29768403
- GDI1 (Gdi1p): null, heterozygous diploid, competitive growth, turbidostat growth in FPM medium, Relative growth score: -0.0067 PMID:22244311; null, heterozygous diploid, systematic mutation set PMID:29768403
- YSH1: null, heterozygous diploid, competitive growth, turbidostat growth in FPM medium, Relative growth score: -0.0029 PMID:22244311
- SSH1: null, heterozygous diploid, competitive growth, turbidostat growth in FPM medium, Relative growth score: -0.0249 PMID:22244311
- SPT4: null, heterozygous diploid, competitive growth, turbidostat growth in FPM medium, Relative growth score: -0.0054 PMID:22244311
- CMK2: null, heterozygous diploid, competitive growth, turbidostat growth in FPM medium, Relative growth score: -0.0046 PMID:22244311
- FIT3: null, heterozygous diploid, competitive growth, turbidostat growth in FPM medium, Relative growth score: -0.0087 PMID:22244311
- CFT1: null, heterozygous diploid, systematic mutation set PMID:29768403
- RAD2: null, heterozygous diploid, competitive growth, turbidostat growth in FPM medium, Relative growth score: -0.0041 PMID:22244311
- YEN1: null, heterozygous diploid, competitive growth, turbidostat growth in FPM medium, Relative growth score: -0.0022 PMID:22244311
- ROX3: null, heterozygous diploid, competitive growth, turbidostat growth in FPM medium, Relative growth score: -0.0337 PMID:22244311
- YDL241W: null, heterozygous diploid, competitive growth, turbidostat growth in FPM medium, Relative growth score: -0.0042 PMID:22244311
- RSF2: null, heterozygous diploid, competitive growth, turbidostat growth in FPM medium, Relative growth score: -0.007 PMID:22244311
- SEO1: null, heterozygous diploid, competitive growth, turbidostat growth in FPM medium, Relative growth score: -0.0099 PMID:22244311
- YLR230W: null, heterozygous diploid, competitive growth, turbidostat growth in FPM medium, Relative growth score: -0.0035 PMID:22244311; null, heterozygous diploid, systematic mutation set PMID:29768403
- TRS23: null, heterozygous diploid, systematic mutation set PMID:29768403
- IRS4: null, heterozygous diploid, competitive growth, turbidostat growth in FPM medium, Relative growth score: -0.0073 PMID:22244311
- RPL6B: null, heterozygous diploid, competitive growth PMID:15716499; null, heterozygous diploid, competitive growth, turbidostat growth in FPM medium, Relative growth score: -0.0154 PMID:22244311
